ASK1 (mitogen-activated protein kinase kinase kinase 5)
Homo sapiens, KEA3, The Kinase Library library

Content: substrates predicted from peptide-array kinase motifs

Predicted substrates (869):
ATM, PCBP2, SRSF8, PRKD3, ACTC1, EPS8L2, NEK6, SIK3, H3-4, TXN, CABLES1, PRKAR2A, VIPAS39, PAK6, CCNY, H2BC14, HIF1A, DMD, BCAR1, CCNYL1, KHDRBS1, TAOK2, LIG3, HNRNPL, PTPRJ,
MRTFA, MCM3, ACTA1, PPFIBP1, RIPOR3, DPYSL2, RIPOR1, KCNJ1, SLK, CNOT12, LTV1, PUM2, CLIP2, AURKB, MAP1A, SCAMP4, NHSL1, MAPK15, SLC1A3, SATB1, MPP2, SLC43A2, SLC30A1, SFMBT1, YAP1,
RASSF2, DAPP1, P4HB, NCF1, ARHGAP39, VPS13D, FOXK1, METTL3, EPHA3, PABPC1, MYH13, ZMYND8, COPA, ABRAXAS1, LAMTOR1, TMEM123, CEP43, TLX1, HSP90AA1, APLP2, HNRNPM, SF3B2, H2BC18, SORBS2, BAG3,
ARHGAP45, PLK1, GSTA4, AIP, MARVELD2, EEF2K, EMD, SH2D4B, EGR1, TUBB, PAK4, DYRK3, UBXN1, CDC25A, CTDSPL2, EZH2, SLC9A1, GATAD2A, GLO1, OBSCN, H1-3, BANK1, MED29, RBBP6, PARVB,
RPL6, PTTG1, PIGB, ITGB5, NEB, TNS3, RPL12, GOLGA4, MYH2, MAP4, ADCY2, POF1B, UBAP1, RNF31, LCP2, XRCC6, TNS1, DNAJC6, INF2, FAM117B, GIPC1, PIK3CB, RPS6KB2, NIFK, VIM,
MAP7D3, GARRE1, PRPF31, ARHGEF26, ITGB3, CHP1, CDK5, CD99, F2RL1, MELK, ASIC2, TAMALIN, TRPM7, MAP7D1, LRP6, SMCR8, TNK2, ADAM10, RAB3B, CHAF1A, CGN, VCL, ARMC1, BIRC5, TWSG1,
GIPC3, TUBA1A, CHRM2, AFAP1L1, DRD2, CDK2, CYB5R3, CENPC, SACK1F, ERBIN, PPP2R5C, H2BC10, PUM1, PDE4D, ZNF777, PTK2, SYNE2, PACSIN2, MYO1C, CTNND1, PPP2R5D, THRAP3, GIT1, FRAS1, MAP3K9,
PELI1, DNMT3A, SMAD4, PRKACB, USP7, H2BC8, BMPR2, PDLIM5, DOCK10, H2BC21, SBF2, PHLDB2, COL6A5, STK26, BRAF, TMEM209, ITGB4, CASS4, PKP1, KCNQ2, CDR2L, LRCH2, NEK3, H2BC7, PER1,
CLASRP, DDX21, NAV2, CD7, H2BC12L, NR1I3, PRKCE, VGLL4, HECTD1, SLC6A3, REPS1, NDUFA12, MYG1, ARFGEF1, BRD8, CLDN3, POLDIP2, SLC12A3, HSPA5, COL17A1, CASKIN2, SHB, LSM14A, LSM14B, SNAP23,
MYBPC2, AGPS, STRN, SYNJ1, ULK1, CABIN1, MPRIP, CRTC3, DDX54, TGFBRAP1, H3C15, TTI2, RAB44, CCR5, KIAA1671, GTSE1, SYK, H2BC15, PDE11A, CFAP410, ZFHX3, DSG2, RTKN, TUBA1B, DCBLD2,
H3C14, TPD52L2, SCN5A, ACTG1, SRCAP, ACTG2, MYH7, TUBA3C, HSPB8, PSMG1, RHBDD1, USP47, APP, MYH9, ARHGEF18, ARHGEF12, NEDD4L, LIX1L, GCLM, CELF1, ATP11A, PAK5, FAM193A, CD226, PRPF6,
PI4KA, IL9R, IDH2, FBXO38, H3C10, SENP3, EGFR, PEAK1, CDK13, CPSF7, ACVR1, BUD13, RRAS, PYM1, NUP133, DCAF1, NCOR1, ECE1, TPD52L1, LRRC59, H2BC6, POTEF, PPFIA1, MAP3K7, RPS6KA6,
IRF3, DOCK7, DVL3, CDCA2, CHEK2, PFKFB2, ABCC4, SLC7A11, BUB1, TPX2, ATP5F1A, SLC12A1, CEP135, PUS7, ROBO1, DAG1, RAD51AP1, PDPK1, SUCLG1, PCIF1, KIAA1549L, PPP1R14D, KIF14, ENTR1, PANK4,
ATXN2, PPL, ERBB2, AMOT, ADRA1D, ZNF446, CDCA3, MAP3K20, MAP4K3, TBC1D2, RYR1, ZC3HAV1, BAIAP2L1, SKAP2, H3C12, EIF1, CLTC, GPR37, MYBBP1A, DLGAP5, LTBP1, INO80B, ULK3, STXBP1, ESPL1,
HUWE1, CDC25B, CEP120, SMAD1, UTP15, ZDHHC8, LPP, MAP2K6, TRPV6, UBASH3B, SNX16, TAOK1, SLAMF6, H3C6, FAM168B, RAB13, HNF4A, DAP, TUBB1, HSP90AB1, FLNA, TUFM, CEP192, GPATCH8, AGTR1,
TREML1, ASPM, MAZ, TSC1, KMT2B, S1PR1, PHF21A, KMT2D, STK11, PRKCB, LARP1, RAN, CAVIN2, YTHDF2, SQSTM1, GPRIN1, PDCD10, TBC1D10C, CDK5RAP2, EIF4G1, POTEJ, CENPT, CDCA8, VTN, ITCH,
OSTF1, COBLL1, BLM, EHD1, TBC1D4, MAPK10, CLASP1, TUBA1C, MTMR10, TRIM24, DCBLD1, CACNA1S, MPHOSPH9, LPAR1, CYTH2, MAPK8, HELQ, POTEI, HMG20A, TMEM192, SETD1A, MDH1, CCNF, HNRNPA3, ASAP1,
PRKCA, OXSR1, MAP3K11, H2BC5, DDX46, YBX3, CTPS1, TBC1D1, SELP, MYOF, WDR62, KATNA1, RFX7, RAPH1, SRRM2, EVA1B, SCRN2, KCNA5, SMARCC2, N4BP1, DAB2IP, JARID2, PRKDC, TSC2, MCMBP,
RIPK3, TRIR, PARVA, PRDX1, STAM2, ARAP3, PKN3, SCAF11, ACD, RICTOR, AKNA, BCLAF1, ARHGAP17, SLC6A4, HIPK2, PITPNM1, PLXNA3, ADGRG6, PPIP5K1, FERMT3, MTA1, PBRM1, CTTNBP2NL, RASGEF1A, SHC1,
H3C1, PLEKHO2, TERF1, NF1, PAK2, AMER1, H3-3B, NUP210L, CSRP2, EPB41L4B, DNMT1, AP1M1, DIAPH3, PIP4K2A, HNRNPA1, IER3, MUC1, SFRP4, MARK3, GTF2I, GJA1, DENND1A, CEP97, MAK, CDK16,
RPS20, FHOD1, KIRREL1, CAD, KCTD10, MTSS1, KCNQ3, SCYL2, ANKRD26, RPL7, EIF4EBP2, STATH, PLEKHA7, GSE1, PRAG1, PRC1, MDM4, POLD2, STK38, PINK1, POTEE, ARVCF, HSF4, RBPJ, FRMD5,
MYCT1, MYO1G, INCENP, RNF181, NR3C1, ADRA1A, RALGAPA2, TGFBR1, TAF9B, DIP2C, ACTA2, SIK1, PAK1, DYRK2, ITSN2, RPS15, CLK2, GRK5, GTF3C2, MYO9B, MAPRE2, TTC39B, ARHGEF1, CCT6A, CBL,
IL24, RAB10, IRS2, TKT, ATG4B, LATS1, RANBP2, BRCA2, SYNM, ERBB4, AGL, TRIM28, CARMIL2, KANK2, IL2RA, LIMS1, MAP1B, RAI14, OBI1, FRMD4B, HNRNPA1L2, PHRF1, PIK3R4, RACGAP1, POLR2A,
CACYBP, ACTB, AKT2, PKN1, H3C7, CDC42EP1, WASHC2A, PRKCD, MCTS1, PGRMC1, TLN1, IRAK4, RASA1, RPS6KA1, BCAR3, TCOF1, KCND3, KIAA1217, ZMYM3, CSNK2B, CDK17, IRS4, HCK, EIF2AK2, CASP7,
CARHSP1, EEF1A2, RPL4, ITGB1, PPP1R18, AATF, PRLR, TUBA3E, KCNK3, ZC3H13, CDC42BPA, HASPIN, SRP72, GAB2, SCN11A, H3C3, FRMD8, FASTKD4, PLD1, EPRS1, TTK, AURKC, AKT3, PRKD1, HELZ,
SLC12A2, EPS8, SOCS6, SHROOM3, MAFG, DHX29, CC2D1A, TANC1, AGFG1, H2BC12, CCDC71L, TMEM245, ARHGAP18, ZNF687, TMPO, CAMSAP2, SLC31A1, SPP1, PGK1, ADRA2A, BRD2, CAV1, CDK11B, PRDX5, MSX2,
STK38L, G6PD, H3-7, ZBTB48, H3C13, JPH1, H2BC4, AHNAK, SLC4A1, TUBA3D, PRKACA, ANK2, HAUS8, WWC1, GMNN, PRKRA, DOCK5, CDK3, BICRA, NOXO1, H2BC9, UTP25, BORCS6, ABLIM1, AFDN,
SCN1A, CEP170B, PRKAB1, CASR, TRUB1, MFHAS1, PLEKHA3, EPS8L1, MKI67, ATOX1, PCGF2, ZRANB1, BNIP3, NUP93, H1-2, PRRC2C, SERPINB5, TMEM63A, PPP1R12A, PRR5L, NQO1, PABPC3, PLCL1, ASPSCR1, SRPK2,
H3-3A, ARHGAP21, TJAP1, TTF1, BIN1, ACVR1B, AK3, CCT7, PELP1, CCDC6, PELI2, CDKL5, NOP2, RPA1, RAB3A, USP24, MYH4, HIPK3, LRCH1, RAB3D, MICAL1, GPR15, NCAPD3, SIAH1, DAPK3,
TBXA2R, RCHY1, MDH2, TACC3, H3C8, MAP4K2, CCT8, RET, DIP2A, MDN1, PHLPP1, PKP3, MYL9, GDI2, MAP3K2, SMARCC1, FRYL, YTHDF1, RACK1, DLG1, SF3B1, H3C4, STK4, NONO, SEC31A,
RPS6KC1, MAP2K5, FAM53B, PRKCG, MYH14, DIP2B, CD84, SNRK, EVI2A, NR1I2, GAB1, SRSF2, EIF4EBP1, HOMER3, HYAL2, ZNF608, TNNI3, TUBA4A, PPP1R13L, SCRIB, FHL1, DSP, H2BC13, NUP98, VDAC2,
GSDME, H3C2, CTTN, PCF11, E2F4, CD5, CYBA, EEF1A1, PECAM1, MAPK9, ECT2, LDHA, CD36, PXN, ATG5, PKN2, VAV1, MIS18BP1, DCLRE1C, ATRX, RAF1, HDAC5, STAT1, SPTBN1, PHC3,
FBXW2, MICAL3, TTN, GPCPD1, SRPRB, MYH1, CAPN1, SNRPC, NEDD1, H3C11, GMPR2, BAX, PKP2, GPRC5A, FLII, SCARB2, PLA2G4A, AFG2A, ITGB2, PASK, CYP2E1, DBNL, PLSCR1, JUP, MNAT1,
HNRNPA2B1, MAP3K3, TBC1D5, OSBPL3, ILK, PRKACG, NEK9, FSCN1, ELMO2, SLC20A1, WASHC2C, PCDH9, HAUS6, AKT1, ZMAT1, NHSL3, KIF4A, RFC1, CSRP1, MTOR, AHDC1, MOB1B, ATP11C, CCT3, ARHGAP32,
EPPK1, FTSJ1, NUCB1, MICALL2, NFE2L2, DAP3, UNG, TMEM169, RAB3C, RPS6KA3, NCOR2, TRIO, MOB3A, MPHOSPH6, ITGB7, CLPP, MOB1A, SLC20A2, HIPK1
